# L-serine transmembrane import into vacuole

Organism: Candidozyma auris
Source: Gene Ontology annotations
Aspect: biological process
Evidence codes: IEA electronic annotation

The directed movement of L-serine into the vacuole across the vacuolar membrane.

Genes annotated directly (1):
- B9J08_001929: acts upstream of or within, IEA

Identifier: GO:0090516
Parent terms: is a L-serine transport; is a neutral amino acid transmembrane import into vacuole; is a L-alpha-amino acid transmembrane transport
